mitochondrial RNA surveillance
Sus scrofa, Gene Ontology annotations

The set of processes involved in identifying and degrading defective or aberrant RNAs that takes place in the mitochondrion.

Identifier: GO:2000827
Synonyms: aberrant RNA catabolic process in mitochondria; aberrant RNA catabolic process in mitochondrion; RNA quality control in mitochondria; RNA quality control in mitochondrion; RNA surveillance in mitochondria
Parent terms: is a mitochondrial RNA catabolic process; is a cytoplasmic RNA surveillance
Child terms with annotated genes: mitochondrial ncRNA surveillance (1); mitochondrial mRNA surveillance (1)
Aspect: biological process
Evidence codes: IEA electronic annotation

Genes annotated directly (2):
- REXO2 (RNA exonuclease 2): involved in, IEA
- SUPV3L1 (Suv3 like RNA helicase): involved in, IEA
